Organism: Drosophila melanogaster
Source: Alliance of Genome Resources curated wild-type expression

Genes expressed here (2):
- ct (cut): (embryonic stage 11, immunohistochemistry) PMID:1977661
- Root (Rootletin): (late embryonic stage, immunohistochemistry) PMID:26483560

Structure: desD neuron
Sensory neuron of the larval peripheral nervous system that innervates a dorsal external sense (des) organ. These neurons are found in the thoracic and abdominal segments, they are relatively dorsal within the des cluster, dorsal to desC (Dambly-Chaudiere and Ghysen, 1986).
Identifier: FBbt:00002002
Parent terms: is a larval intersegmental nerve sensory neuron; is a larval external sense organ sensory neuron
